# AHDC1-related intellectual disability-obstructive sleep apnea-mild dysmorphism syndrome

Organism: Homo sapiens
Source: Orphanet rare diseases and associated genes

A rare, syndromic intellectual disability characterized by hypotonia, developmetal delay, absent or severly delayed speech development, intellectual disability, obstructive sleep apnea, mild dysmorphic facial features and behavioral abnormalities. Epilepsy, ataxia and nystagmus have also been reported.

Associated genes (1):
- AHDC1 (AT-hook DNA binding motif containing 1): disease-causing germline mutation(s), PMID:24791903

Identifier: ORPHA:412069
Parent terms: is a Rare syndromic intellectual disability without multiple congenital anomalies/dysmorphic syndrome
